Tmem50a
Mus musculus, miEAA, miRTarBase mature

microRNAs (7):
- mmu-miR-3064-5p
- mmu-miR-3085-3p
- mmu-miR-3087-3p
- mmu-miR-1896
- mmu-miR-1954
- mmu-miR-129-5p
- mmu-miR-3470a
